Organism: Homo sapiens
Source: Enrichr library PanglaoDB Augmented 2021
Set type: marker genes of a cell type
Resource: https://panglaodb.se/

Genes (109):
- ACVR2B (activin A receptor type 2B)
- ADAMTS19 (ADAM metallopeptidase with thrombospondin type 1 motif 19)
- ADAMTS20 (ADAM metallopeptidase with thrombospondin type 1 motif 20)
- BCL11A (BCL11 transcription factor A)
- BMP7 (bone morphogenetic protein 7)
- CACNA1B (calcium voltage-gated channel subunit alpha1 B)
- CAMKV (CaM kinase like vesicle associated)
- CBLN1 (cerebellin 1 precursor)
- CCKBR (cholecystokinin B receptor)
- CDH1 (cadherin 1)
- CDX4 (caudal type homeobox 4)
- CECR2 (CECR2 histone acetyl-lysine reader)
- CER1 (cerberus 1, DAN family BMP antagonist)
- CLDN6 (claudin 6)
- CLDN7 (claudin 7)
- CNTNAP2 (contactin associated protein 2)
- COL26A1 (collagen type XXVI alpha 1 chain)
- COL2A1 (collagen type II alpha 1 chain)
- CRABP1 (cellular retinoic acid binding protein 1)
- CRIPTO (cripto, EGF-CFC family member)
- CRMP1 (collapsin response mediator protein 1)
- CRYGEP (crystallin gamma E, pseudogene)
- CXADR (CXADR cell adhesion molecule)
- CXCL12 (C-X-C motif chemokine ligand 12)
- DNMT3B (DNA methyltransferase 3 beta)
- DPYSL5 (dihydropyrimidinase like 5)
- ECEL1P1 (endothelin converting enzyme like 1 pseudogene 1)
- EFNB3 (ephrin B3)
- EMILIN3 (elastin microfibril interfacer 3)
- EPCAM (epithelial cell adhesion molecule)
- EPHA7 (EPH receptor A7)
- EPHA8 (EPH receptor A8)
- ERAS (ES cell expressed Ras)
- FBN3 (fibrillin 3)
- FGF19 (fibroblast growth factor 19)
- FGF4 (fibroblast growth factor 4)
- FGFR2 (fibroblast growth factor receptor 2)
- FRAS1 (Fraser extracellular matrix complex subunit 1)
- GABRB3 (gamma-aminobutyric acid type A receptor subunit beta3)
- GAL3ST3 (galactose-3-O-sulfotransferase 3)
- GDF3 (growth differentiation factor 3)
- GPC3 (glypican 3)
- GRID2 (glutamate ionotropic receptor delta type subunit 2)
- GRM4 (glutamate metabotropic receptor 4)
- GUCA1A (guanylate cyclase activator 1A)
- HCN4 (hyperpolarization activated cyclic nucleotide gated potassium channel 4)
- HES3 (hes family bHLH transcription factor 3)
- IGDCC3 (immunoglobulin superfamily DCC subclass member 3)
- IGFBPL1 (insulin like growth factor binding protein like 1)
- IGLON5 (IgLON family member 5)
- IL17RD (interleukin 17 receptor D)
- INA (internexin neuronal intermediate filament protein alpha)
- KCNQ2 (potassium voltage-gated channel subfamily Q member 2)
- KIF1A (kinesin family member 1A)
- L1TD1 (LINE1 type transposase domain containing 1)
- LEF1 (lymphoid enhancer binding factor 1)
- LIN28A (lin-28 RNA binding posttranscriptional regulator A)
- LIN28B (lin-28 RNA binding posttranscriptional regulator B)
- LINGO1 (leucine rich repeat and Ig domain containing 1)
- MAGEL2 (MAGE family member L2)
- MEX3A (mex-3 RNA binding family member A)
- MFAP2 (microfibril associated protein 2)
- MSI1 (musashi RNA binding protein 1)
- MYCN (MYCN proto-oncogene, bHLH transcription factor)
- MYO3A (myosin IIIA)
- NANOG (Nanog homeobox)
- NANOGP8 (Nanog homeobox retrogene P8)
- NKAIN1 (sodium/potassium transporting ATPase interacting 1)
- NKX1-2 (NK1 homeobox 2)
- NLGN4X (neuroligin 4 X-linked)
- OTX2 (orthodenticle homeobox 2)
- PCDHA11 (protocadherin alpha 11)
- PHC1 (polyhomeotic homolog 1)
- PHF21B (PHD finger protein 21B)
- PLEKHG4B (pleckstrin homology and RhoGEF domain containing G4B)
- POU5F1 (POU class 5 homeobox 1)
- RASL11B (RAS like family 11 member B)
- RCOR2 (REST corepressor 2)
- RIMS4 (regulating synaptic membrane exocytosis 4)
- RND2 (Rho family GTPase 2)
- RPRM (reprimo, TP53 dependent G2 arrest mediator homolog)
- SALL2 (spalt like transcription factor 2)
- SALL3 (spalt like transcription factor 3)
- SALL4 (spalt like transcription factor 4)
- SEMA5B (semaphorin 5B)
- SEMA6A (semaphorin 6A)
- SLC35D3 (solute carrier family 35 member D3)
- SLC7A3 (solute carrier family 7 member 3)
- SOX11 (SRY-box transcription factor 11)
- SOX2 (SRY-box transcription factor 2)
- SOX3 (SRY-box transcription factor 3)
- SPSB4 (splA/ryanodine receptor domain and SOCS box containing 4)
- ST8SIA2 (ST8 alpha-N-acetyl-neuraminide alpha-2,8-sialyltransferase 2)
- SYT6 (synaptotagmin 6)
- TMEM200C (transmembrane protein 200C)
- TMSB15A (thymosin beta 15A)
- TOX3 (TOX high mobility group box family member 3)
- TRIM71 (tripartite motif containing 71)
- TUBB2B (tubulin beta 2B class IIb)
- UNC5D (unc-5 netrin receptor D)
- VANGL2 (VANGL planar cell polarity protein 2)
- VASH2 (vasohibin 2)
- VRTN (vertebrae development associated)
- WNK3 (WNK lysine deficient protein kinase 3)
- ZDHHC22 (zDHHC palmitoyltransferase 22)
- ZIC3 (Zic family zinc finger 3)
- ZNF423 (zinc finger protein 423)
- ZNF663P (zinc finger protein 663, pseudogene)
- ZSCAN10 (zinc finger and SCAN domain containing 10)

Gene set: Epiblast Cells
